Relations of Homo sapiens ZNF345 in curated interaction databases, through Pathway Commons

ZNF345 interacts with DMWD (IntAct) [PMID 32814053]; EFEMP2 (IntAct/BioGRID) [PMID 32296183]; HNF4A (BIND) [PMID 14988562]; HNRNPH1 (BioGRID) [PMID 26760575]; LMNA (IntAct) [PMID 32814053]; RNPS1 (IntAct/BioGRID) [PMID 32296183]; SPRED1 (IntAct) [PMID 32814053]; TRIM55 (BioGRID) [PMID 31391242]; TRIM63 (BioGRID) [PMID 31391242]; TSC1 (IntAct) [PMID 32814053]; ZNF250 (IntAct/BioGRID) [PMID 32296183].